TG(20:2n6/20:4(5Z,8Z,11Z,14Z)/22:2(13Z,16Z))
Homo sapiens, Harmonizome dataset HMDB Metabolites of Enzymes

Link: http://www.hmdb.ca/metabolites/HMDB53514
Set type: metabolite
Association: protein-metabolite associations by manual literature curation
Measurement: association by literature curation

Genes (34):
- APOA1 (apolipoprotein A1)
- APOA4 (apolipoprotein A4)
- APOA5 (apolipoprotein A5)
- APOB (apolipoprotein B)
- APOC3 (apolipoprotein C3)
- APOE (apolipoprotein E)
- CD36 (CD36 molecule (CD36 blood group))
- CEL (carboxyl ester lipase)
- CES1 (carboxylesterase 1)
- CETP (cholesteryl ester transfer protein)
- CPT1A (carnitine palmitoyltransferase 1A)
- CPT1B (carnitine palmitoyltransferase 1B)
- CPT2 (carnitine palmitoyltransferase 2)
- DGAT1 (diacylglycerol O-acyltransferase 1)
- DGAT2 (diacylglycerol O-acyltransferase 2)
- LIPA (lipase A, lysosomal acid type)
- LIPC (lipase C, hepatic type)
- LIPE (lipase E, hormone sensitive type)
- LIPF (lipase F, gastric type)
- LIPG (lipase G, endothelial type)
- LPL (lipoprotein lipase)
- MGLL (monoglyceride lipase)
- MOGAT1 (monoacylglycerol O-acyltransferase 1)
- MOGAT2 (monoacylglycerol O-acyltransferase 2)
- MOGAT3 (monoacylglycerol O-acyltransferase 3)
- MTTP (microsomal triglyceride transfer protein)
- P4HB (prolyl 4-hydroxylase subunit beta)
- PLB1 (phospholipase B1)
- PNLIP (pancreatic lipase)
- PNLIPRP1 (pancreatic lipase related protein 1)
- PNLIPRP2 (pancreatic lipase related protein 2 (gene/pseudogene))
- PNPLA3 (patatin like domain 3, 1-acylglycerol-3-phosphate O-acyltransferase)
- PNPLA4 (patatin like domain 4, phospholipase and triacylglycerol lipase)
- SLC27A1 (solute carrier family 27 member 1)
